Organism: Macaca mulatta
Source: Gene Ontology annotations
Aspect: biological process
Evidence codes: IBA biological aspect of ancestor; IEA electronic annotation

Genes annotated directly (2):
- NLGN1 (neuroligin 1): involved in, IEA
- RELN (reelin): involved in, IEA

Genes annotated directly: involved in, IBA (4):
- DLG3 (discs large MAGUK scaffold protein 3)
- DLG2 (discs large MAGUK scaffold protein 2)
- DLG4 (discs large MAGUK scaffold protein 4)
- DLG1 (discs large MAGUK scaffold protein 1)

Further genes annotated to more specific terms (38):
- A0A1D5QGH4
- ANKS1B (ankyrin repeat and sterile alpha motif domain containing 1B)
- C1QL2 (complement C1q like 2)
- C1QL3 (complement C1q like 3)
- CACNG2 (calcium voltage-gated channel auxiliary subunit gamma 2)
- CACNG3 (calcium voltage-gated channel auxiliary subunit gamma 3)
- CACNG4 (calcium voltage-gated channel auxiliary subunit gamma 4)
- CACNG5 (calcium voltage-gated channel auxiliary subunit gamma 5)
- CACNG7 (calcium voltage-gated channel auxiliary subunit gamma 7)
- CACNG8 (calcium voltage-gated channel auxiliary subunit gamma 8)
- CNIH3 (cornichon family AMPA receptor auxiliary protein 3)
- ERBB2 (erb-b2 receptor tyrosine kinase 2)
- ERBB4 (erb-b2 receptor tyrosine kinase 4)
- EXOC4 (exocyst complex component 4)
- GRIP1 (glutamate receptor interacting protein 1)
- GRIP2 (glutamate receptor interacting protein 2)
- KIF3B (kinesin family member 3B)
- KIF5A (kinesin family member 5A)
- KIF5B (kinesin family member 5B)
- KIF5C (kinesin family member 5C)
- KIFAP3 (kinesin associated protein 3)
- KIFC2 (kinesin family member C2)
- LGI1 (leucine rich glioma inactivated 1)
- LHFPL4 (LHFPL tetraspan subfamily member 4)
- LRRC7 (leucine rich repeat containing 7)
- MKLN1 (muskelin 1)
- NETO1 (neuropilin and tolloid like 1)
- NETO2 (neuropilin and tolloid like 2)
- NSG1 (neuronal vesicle trafficking associated 1)
- RAB11A (RAB11A, member RAS oncogene family)
- RAB27A (RAB27A, member RAS oncogene family)
- RAB4A (RAB4A, member RAS oncogene family)
- RAB8A (RAB8A, member RAS oncogene family)
- RAPSN
- SACM1L (SAC1 like phosphatidylinositide phosphatase)
- SHISA6 (shisa family member 6)
- SNAP47 (synaptosome associated protein 47)
- STX3 (syntaxin 3)

GO term: receptor localization to synapse
Any process in which a receptor is transported to, and/or maintained at the synapse, the junction between a nerve fiber of one neuron and another neuron or muscle fiber or glial cell.
Identifier: GO:0097120
Synonyms: receptor localisation to synapse
Parent terms: is a localization
Child terms with annotated genes: neurotransmitter receptor transport postsynaptic membrane to endosome (2); neurotransmitter receptor transport to postsynaptic membrane (12); postsynaptic neurotransmitter receptor diffusion trapping (7); anterograde dendritic transport of neurotransmitter receptor complex (6); neurotransmitter receptor localization to postsynaptic specialization membrane (16); anterograde axonal transport of neurotransmitter receptor complex (1); regulation of synaptic plasticity by receptor localization to synapse (1)
